abnormal oculomotor nerve morphology
Mus musculus (genes given as human orthologs), Harmonizome dataset MPO Gene-Phenotype Associations

any structural anomaly of the third cranial nerve, which normally sends motor fibers to the levator muscles of the eyelid and to the superior rectus, inferior rectus, and inferior oblique muscles of the eye; and also sends parasympathetic efferents to the muscles controlling pupillary constriction and accommodation (Mammalian Phenotype Ontology, MP_0001061)

Link: http://www.informatics.jax.org/searches/Phat.cgi?id=MP:0001061
Set type: phenotype
Association: gene-phenotype associations from phenotyping studies of knockout mice
Measurement: association by various assays depending on phenotype

Genes (9):
EFNB1 OTX2 NR6A1 TUBB3 NRP2 TFAP2A EN1 SEMA3F PHOX2A
